# beta selection (GO:0043366)

Organism: Rattus norvegicus
Source: miEAA, GO Annotations indirect mature

microRNAs (3):
rno-miR-542-3p, rno-miR-133a-5p, rno-miR-141-3p
